Organism: Canis lupus familiaris
Source: Gene Ontology annotations
Aspect: biological process
Evidence codes: IBA biological aspect of ancestor; IEA electronic annotation

Genes annotated directly (3):
- CBS (cystathionine beta-synthase): involved in, IEA
- CDO1 (cysteine dioxygenase type 1): involved in, IBA; IEA
- AGXT (alanine--glyoxylate and serine--pyruvate aminotransferase): involved in, IEA

GO term: L-cysteine catabolic process
The chemical reactions and pathways resulting in the breakdown of L-cysteine.
Identifier: GO:0019448
Synonyms: L-cysteine breakdown; L-cysteine catabolism; L-cysteine degradation
Parent terms: is a sulfur amino acid catabolic process; is a amino acid catabolic process; is a proteinogenic amino acid catabolic process
